Organism: Homo sapiens
Source: Harmonizome dataset Roadmap Epigenomics Histone Modification Site Profiles
Set type: histone modification site profile
Association: gene-histone modification site profile associations by modification of histone near gene in cell or tissue
Measurement: histone DNA-binding by ChIP-seq

Genes (2697):
AACS, AAMDC, AATF, ABCA11P, ABCA5, ABCA7, ABCB7, ABCB8, ABCC4, ABCD1, ABCD4, ABCF3, ABCG1, ABCG2, ABHD12, ABHD17B, ABL1, ABLIM1, ABLIM2, ABRAXAS1, ABT1, ABTB1, ACACA, ACAD10, ACAP2,
ACKR3, ACOT8, ACOT9, ACSL4, ACSS2, ACTA2, ACTG1, ACTR2, ACTR6, ACTR8, ACVR1C, ACY3, ACYP2, ADAM15, ADAM17, ADAMTS6, ADAT2, ADCK1, ADCY3, ADCY6, ADGRD1, ADI1, ADISSP, ADPGK, AFAP1,
AFAP1L1, AFG3L1P, AFG3L2, AFTPH, AGPAT4, AHCTF1, AHCY, AHNAK2, AHSA1, AK7, AKR1C2, AKR1C8, AKR7A2, AKT1S1, ALDH6A1, ALDH9A1, ALG1, ALG10, ALG2, ALG3, ALKBH6, ALOXE3, ALYREF, AMBP, AMDHD1,
AMOT, ANAPC1, ANAPC11, ANAPC15, ANAPC16, ANAPC2, ANAPC7, ANGPTL2, ANK3, ANKHD1, ANKHD1-EIF4EBP3, ANKLE2, ANKMY2, ANKRD13A, ANKRD16, ANKRD2, ANKRD22, ANKRD24, ANKRD26, ANKRD31, ANKRD36, ANKRD49, ANKRD54, ANKRD6, ANKRD9,
ANKS3, ANKS4B, ANKS6, ANKZF1, ANLN, ANO5, ANPEP, ANTKMT, ANTXR2, ANXA2, ANXA5, ANXA7, AOPEP, AP1G1, AP1G2, AP1S2, AP1S3, AP5S1, AP5Z1, APAF1, APBA1, APBB1, APBB2, APC, APCS,
APEX2, APH1B, APLF, APOBEC3D, APOBEC3G, APOBEC4, APOC4, APOC4-APOC2, APOE, APOH, APOO, APOOL, APRT, ARAP3, ARFIP2, ARHGAP1, ARHGAP11A, ARHGAP18, ARHGAP19, ARHGAP19-SLIT1, ARHGAP42, ARHGEF10L, ARHGEF37, ARHGEF38, ARHGEF39,
ARID3A, ARID5B, ARIH2, ARK2N, ARL2, ARL2-SNX15, ARL6, ARMC1, ARMC10, ARMC6, ARMC7, ARMC9, ARMCX5, ARMCX5-GPRASP2, ARPC1B, ARRDC2, ASAP1, ASAP2, ASB1, ASB6, ASB8, ASGR2, ASXL3, ATAD2, ATAD2B,
ATAD3B, ATE1, ATG10, ATG2A, ATG4A, ATG5, ATG9A, ATIC, ATOH7, ATP11A, ATP2A3, ATP5MC1, ATP5MC2, ATP5ME, ATP5MJ, ATP6AP2, ATP6V0A1, ATP6V0B, ATP6V1E1, ATP6V1F, ATP7B, ATP8A1, ATP8B2, ATP9B, ATPSCKMT,
ATR, ATRX, ATXN1L, ATXN7L2, AUP1, B3GALNT2, B3GAT3, B3GLCT, B3GNT1, B9D2, BABAM2, BACE1, BAD, BAG1, BANF1, BANK1, BANP, BAX, BAZ1B, BBIP1, BBLN, BBS1, BBS12, BBS4, BCAM,
BCAS3, BCDIN3D, BCKDHA, BCL10, BCO1, BCS1L, BDKRB2, BICD1, BLM, BLTP2, BMI1, BMS1P4, BNIP1, BNIP2, BOD1L1, BOLA1, BOLA3-DT, BORA, BPNT1, BRAP, BRCA1, BRD8, BRD9, BRF1, BRF2,
BRIP1, BRME1, BRMS1L, BRPF1, BRWD3, BSDC1, BST2, BTBD6, BTN2A2, BTN3A1, BTN3A3, BUB1B, BUD31, BYSL, BZW1, C11orf24, C16orf46, C18orf54, C19orf25, C19orf48P, C19orf73, C1GALT1C1, C1orf162, C1orf21, C1orf35,
C1QBP, C1QTNF1, C20orf96, C22orf23, C22orf39, C2orf15, C2orf69, C3orf18, C4orf46, C5orf15, C5orf24, C5orf34, C9orf163, CA14, CA5B, CACTIN, CACUL1, CALCOCO1, CAMK2G, CAMLG, CAMTA1, CAND1, CANT1, CAPG, CAPN15,
CAPZA1, CARD19, CARF, CARMIL3, CASC2, CASD1, CASK, CASS4, CAST, CASTOR1, CATSPERE, CBX5, CBX8, CBY1, CC2D1A, CC2D1B, CC2D2B, CCDC102A, CCDC110, CCDC121, CCDC124, CCDC137, CCDC144BP, CCDC146, CCDC149,
CCDC170, CCDC171, CCDC181, CCDC22, CCDC24, CCDC28B, CCDC38, CCDC43, CCDC83, CCDC9B, CCN1, CCNB1, CCND2, CCNE2, CCNF, CCNG1, CCNO, CCNQ, CCR2, CCSAP, CCT4, CCT5, CCT6A2P, CCT8, CD1D,
CD3D, CD63, CD72, CD99L2, CDAN1, CDC123, CDC25A, CDH24, CDH5, CDK1, CDK11A, CDK11B, CDK19, CDK20, CDK5R1, CDK5RAP2, CDKL5, CDKN2A-AS1, CDKN2B, CDKN2B-AS1, CDKN3, CDNF, CDON, CEACAM1, CENATAC,
CENPBD1P, CENPC, CENPM, CENPO, CENPS, CENPS-CORT, CEP104, CEP164, CEP170B, CEP290, CEP41, CEP55, CEP68, CEP89, CEP97, CERS5, CETN4P, CFAP206, CFAP210, CFAP251, CFAP263, CFAP36, CFAP410, CFAP43, CFAP52,
CFAP61, CFAP69, CFAP91, CFHR3, CFL1, CH25H, CHCHD2, CHCHD5, CHCHD6, CHERP, CHFR, CHKA, CHKB, CHKB-CPT1B, CHLSN, CHM, CHMP1A, CHMP1B, CHMP2B, CHMP5, CHST14, CHST15, CHTF8, CIAO3, CIAPIN1,
CIDECP1, CILK1, CIMAP3, CIMIP6, CINP, CIPC, CIRSR, CITED4, CKAP4, CKAP5, CLASP1, CLBA1, CLCF1, CLCN3, CLDN23, CLDND1, CLEC3B, CLGN, CLHC1, CLN6, CLOCK, CLPTM1L, CLTCL1, CLYBL, CMPK2,
CMTM8, CNEP1R1, CNIH4, CNKSR2, CNKSR3, CNOT3, CNOT4, CNP, CNTLN, COA1, COG2, COG7, COL14A1, COL6A1, COL8A1, COMMD4, COMMD5, COMMD9, COP1, COPA, COPB1, COPS6, COPS7A, COPS9, COPZ1,
COQ10B, COQ3, COQ4, COQ7, COQ9, CORO1B, COX15, COX19, COX7A2L, CPAP, CPEB3, CPNE8, CPPED1, CPSF1, CPT1C, CRACR2B, CREB1, CREB3L3, CREBRF, CRIPT, CROT, CRYZ, CSF2RB, CSNK1G1, CSRNP3,
CSRP2, CSTF2, CT62, CTC1, CTDSPL, CTDSPL2, CTF1, CTSF, CTTN, CTTNBP2, CTU1, CUL3, CUTC, CWC22, CWC25, CXADR, CXCL3, CXorf58, CYB561, CYB5D2, CYB5R1, CYB5R2, CYB5R4, CYBA, CYC1,
CYP1A1, CYP1B1, CYP2A6, CYP2D7, CYP2U1, CYP39A1, CYP4F12, CYP8B1, CYTH2, CZIB, DACT3, DAGLB, DALRD3, DAPK2, DAPP1, DBF4B, DBT, DCAF4, DCDC1, DCTN6, DCTPP1, DCUN1D1, DCXR, DDIT3, DDX10,
DDX11, DDX11L2, DDX12P, DDX27, DDX28, DDX41, DDX49, DDX51, DDX54, DDX55, DEAF1, DECR2, DEDD2, DELE1, DEMA1, DENND1C, DENND6B, DEPDC1B, DEPDC4, DEPDC5, DFFB, DGCR2, DGKD, DGKH, DHDDS,
DHRS4, DHRS4L1, DHRS7B, DHX30, DHX34, DHX36, DHX38, DHX57, DIP2C, DIRAS2, DIRAS3, DLG5, DMAC2L, DMC1, DMTN, DNA2, DNAAF11, DNAAF19, DNAAF8, DNAH11, DNAH6, DNAJA2, DNAJC14, DNAJC18, DNAJC24,
DNAJC9, DNAJC9-AS1, DNAL1, DNAL4, DNM2, DNMT3B, DNPEP, DNPH1, DNTTIP1, DOCK1, DOCK8, DOCK9, DOK2, DOK4, DONSON, DORIP1, DPCD, DPH7, DPM1, DPM2, DPP3, DPY30, DRAM1, DRAM2, DRC2,
DRC3, DRC8, DRG1, DRG2, DSN1, DTNB, DTNBP1, DTWD1, DTX3, DUS2, DUS3L, DUSP18, DUSP23, DUSP4, DYNC1LI1, DYNC2H1, DYNC2I2, DYNLT2, DYNLT2B, DYNLT3, DZANK1, E2F3, EAF2, EBF1, ECE2,
ECI1, ECM2, EDC3, EEF1DP3, EEF1E1, EEF1E1-BLOC1S5, EFHD1, EFL1, EFNA4, EFNB1, EFNB2, EFTUD2, EHMT1, EIF1AD, EIF1AX, EIF1AY, EIF1B, EIF2A, EIF2AK2, EIF2B1, EIF2B3, EIF2D, EIF2S3, EIF4A3, EIF6,
ELFN1, ELOF1, ELOVL3, EMC1, EMC2, EMC3, EMD, EME1, EML1, EML5, EMP1, ENAH, ENTREP3, EOLA1, EP400, EPB41L4A, EPHA1, EPHB4, EPM2A, EPS15L1, EPSTI1, ERAL1, ERBB2, ERBIN, ERC1,
ERCC1, ERCC2, ERCC3, ERCC4, ERCC6, ERCC8, ERG28, ERGIC2, ERGIC3, ERICH1, ERICH6, ERLN, ERO1B, ESR2, ESS2, ESYT2, ETF1, ETFDH, EVA1B, EXD2, EXO1, EXO5, EXOC1, EXOC3L4, EXOC4,
EXOC6B, EXOSC5, EXT1, EXT2, F7, FAAP100, FAAP24, FABP3, FAF2, FAIM, FAM110A, FAM120B, FAM135A, FAM151B, FAM156A, FAM161A, FAM161B, FAM168A, FAM185A, FAM216A, FAM219B, FAM227B, FAM234B, FAM3A, FAM47E-STBD1,
FAM53A, FAM86C1P, FAM86DP, FAM86HP, FANCD2, FANCF, FANCI, FAR1, FARP2, FAXDC2, FBF1, FBH1, FBLN5, FBXL13, FBXL17, FBXL19-AS1, FBXL6, FBXL8, FBXO4, FBXO45, FBXO47, FBXW9, FCHSD2, FCSK, FEM1A,
FEN1, FERMT2, FES, FGA, FGD6, FGF21, FGF7, FHIP1A, FIGNL1, FKBP15, FKBP8, FKRP, FLJ30679, FLJ36777, FLOT2, FLYWCH2, FMOD, FNIP1, FNTB, FOXA3, FOXM1, FRMD8, FTCDNL1, FTSJ1, FTSJ3,
FUBP3, FUCA1, FUNDC1, FXYD1, FXYD5, FYN, FZD5, G2E3, GAA, GAK, GALNT3, GALNT4, GAN, GAPDH, GART, GAS6, GATB, GBA1LP, GBF1, GBP1P1, GCC1, GCH1, GCKR, GDAP1, GDAP2,
GDPD5, GEMIN7, GEMIN8, GFER, GFUS, GGA2, GGACT, GHR, GIMAP4, GIMAP5, GIN1, GINS1, GIPC1, GJD3, GLI4, GLIPR2, GLTPD2, GLUL, GMDS, GMEB2, GMNC, GMPPA, GMPPB, GNAI3, GNL3L,
GNMT, GNPTAB, GNPTG, GNRHR2, GNS, GOLGA2, GOLM2, GOLPH3L, GORAB, GORASP1, GPAT3, GPCPD1, GPKOW, GPN3, GPR135, GPR137, GPR137B, GPR137C, GPR150, GPR39, GPR75, GPR75-ASB3, GPRASP3, GPRC5B, GPX1,
GRIPAP1, GRM8, GRTP1, GRWD1, GSDME, GSK3B, GSTA4, GSTA7P, GSTK1, GSTM3, GSTT1, GTF2E1, GTF2F2, GTF2H1, GTF2H3, GTF2H5, GTF2IRD1, GTF3C3, GTPBP10, GTPBP4, GUSBP11, GUSBP5, GXYLT1, GZF1, H1-10,
H1-10-AS1, H1-5, H2AJ, H2BC10, H2BC18, H2BC9, H4C3, H4C6, H4C8, H4C9, HACE1, HAL, HAS2, HAUS4, HAUS5, HCG11, HDAC11, HDAC2, HDAC4, HDAC8, HDGFL2, HDHD2, HDX, HEATR1, HEATR6,
HEBP2, HECW2, HEG1, HELLS, HELZ2, HEMK2, HENMT1, HERC1, HIGD1A, HIGD2B, HIKESHI, HINT2, HIVEP3, HJURP, HLA-H, HLA-L, HLTF, HMBOX1, HMCES, HMG20A, HMGA1, HORMAD2, HOXB2, HP1BP3, HPS1,
HPS5, HSD17B10, HSD17B12, HSD17B6, HSD17B7P2, HSD52, HSPA14, HSPA6, HSPB2, HSPB2-C11orf52, HSPB6, HSPB9, HTR7, HYAL2, HYPK, IBA57, IBTK, ICAM1, ICE2, ID2, ID3, IDH3G, IDO1, IDS, IFIH1,
IFT20, IFT22, IFT70A, IFT74, IGBP1, IGFBP6, IKBKB, IL13RA1, ILF3, IMMP2L, IMPDH2, INAFM1, INCENP, INF2, ING1, ING2, ING4, ING5, INHBB, INIP, INO80D, INPP5B, INPP5F, INSYN2B, INTS15,
INTS4, INTU, IP6K1, IPO13, IPO9, IQCB1, IQGAP2, IQUB, IRAK1BP1, IRAK2, IRAK3, IRF3, IRGQ, IST1, ITGAL, ITGB3, ITPR3, ITPRIP, JAML, JPT2, JPX, JRK, KANK2, KAT6B, KATNB1,
KAZALD1, KBTBD11, KCTD10, KCTD13, KCTD15, KCTD21, KCTD7, KDF1, KDM2A, KDM5B, KDM5D, KDM6B, KDSR, KIAA0232, KIAA0513, KIAA0825, KIAA1143, KIF12, KIF15, KIF18A, KIF18B, KIF20A, KIF21A, KIF3A, KIF4A,
KIF6, KIF9, KLF5, KLHDC1, KLHDC10, KLHDC3, KLHDC7A, KLHDC9, KLHL13, KLHL18, KLHL2, KLHL22, KLHL25, KLHL7, KMT2C, KMT5A, KMT5C, KNL1, KPNA2, KPNA5, KPTN, KRABD4, KREMEN1, KRT18, KRT222,
L2HGDH, LACTB, LAG3, LAGE3, LAMB1, LAMB2, LARS1, LARS2, LAS1L, LATS1, LAX1, LCORL, LCP2, LDAH, LDHB, LDLRAP1, LENG8, LENG9, LETM1, LGALSL, LIG1, LIMA1, LIN52, LINC00173, LINC00319,
LINC00339, LINC00471, LINC00482, LINC00574, LINC00652, LINC01547, LINC02872, LMBR1, LMNB2, LMNTD2, LNPEP, LNX2, LOC100128398, LOC100129361, LOC100130451, LOC100130950, LOC100130992, LOC100131691, LOC100132356, LOC100134368, LOC100134868, LOC100270746, LOC100270804, LOC100272217, LOC100287042,
LOC100288069, LOC100289561, LOC100499489, LOC100506469, LOC100507156, LOC100507501, LOC100630918, LOC100630923, LOC150776, LOC220729, LOC283922, LOC285074, LOC286190, LOC339803, LOC389247, LOC391322, LOC440700, LOC441242, LOC554223, LOC642236, LOC645513, LOC648987, LOC652276, LOC654342, LOC728024,
LOC728323, LOC728613, LOC728752, LOC729609, LPAR1, LPCAT4, LPIN3, LRIG1, LRP12, LRP4, LRR1, LRRC20, LRRC23, LRRC34, LRRC66, LRRFIP1, LRRFIP2, LRRIQ1, LRSAM1, LSG1, LSM10, LSM14B, LSM6, LSM7, LTO1,
LY96, LYRM4, LYRM9, LYSET, LZIC, M6PR, MAB21L3, MACO1, MACROD1, MAF1, MAGEF1, MAN1B1, MANSC1, MAP2K2, MAP2K5, MAP2K7, MAP3K10, MAP4K1, MAPK8IP3, MAPK9, MAPKAPK5, MAPKAPK5-AS1, MARCHF5, MAST2, MAT2A,
MAVS, MAZ, MB21D2, MBLAC2, MBOAT1, MBTPS1, MBTPS2, MCCC2, MCF2L, MCFD2, MCM3, MCM6, MCMBP, MCMDC2, MCRIP1, MCRS1, MCUB, MDM4, ME2, ME3, MECR, MED16, MED18, MED20, MED28,
MED30, MED8, MELK, MERTK, METTL15, METTL18, METTL26, METTL27, METTL2A, METTL2B, MEX3B, MFAP3L, MFGE8, MGC72080, MGP, MIB2, MICAL3, MICU2, MIF, MIF4GD, MIGA2, MIIP, MIR1258, MIR1292, MIR190A,
MIR191, MIR2277, MIR3176, MIR320A, MIR320C1, MIR3615, MIR4322, MIR4449, MIR4466, MIR4519, MIR4642, MIR4657, MIR4707, MIR4754, MIR4757, MIR4779, MIR497, MIR5047, MIR564, MIR611, MIR629, MIR638, MIR641, MIR658, MIR760,
MIRLET7I, MIS12, MIS18A, MISO1, MITF, MKRN2, MLF1, MMGT1, MMRN2, MMS19, MOAP1, MOB1A, MOB3A, MOCS3, MON1B, MORN2, MOSMO, MOSPD1, MOSPD2, MPPE1, MPV17, MPV17L2, MRE11, MRGBP, MRM2,
MRNIP, MROH8, MRPL11, MRPL12, MRPL20, MRPL24, MRPL27, MRPL42, MRPL45, MRPL45P2, MRPL46, MRPL47, MRPL54, MRPL55, MRPS11, MRPS21, MRPS24, MRPS35, MRPS5, MRPS7, MRS2, MRTO4, MSH2, MSL3B, MTA3,
MTF1, MTG1, MTHFR, MTHFSD, MTMR2, MTMR9, MTMR9LP, MTO1, MTRES1, MTX1, MTX3, MUTYH, MVB12A, MX1, MXD4, MXRA7, MYBBP1A, MYCBP2, MYH10, MYL6B, MYO1E, MYO6, MZT1, MZT2B, NAA35,
NAALAD2, NAB1, NACC1, NAGPA, NAIF1, NANP, NAPRT, NAT8B, NATD1, NAXE, NBPF3, NBR2, NCAPD2, NCAPH2, NCBP2, NCF4, NCKAP1L, NCKAP5, NCMAP, NCSTN, NDEL1, NDUFA12, NDUFA3, NDUFA6, NDUFAB1,
NDUFAF1, NDUFAF2, NDUFAF6, NDUFAF8, NDUFB11, NDUFB4, NDUFS7, NDUFV1, NDUFV3, NEGR1, NEIL2, NEIL3, NELFB, NEMF, NEMP2, NENF, NEO1, NEURL2, NEURL4, NFATC2IP, NFATC4, NFKBIB, NFRKB, NFS1, NGDN,
NHERF1, NHLRC1, NHLRC3, NHSL1-AS1, NIBAN1, NICN1, NIFK, NIPA1, NKAP, NKG7, NKRF, NLE1, NLRP14, NLRX1, NMNAT3, NMT2, NOC2L, NOC4L, NOD2, NOL10, NOL9, NOLC1, NOP14-AS1, NOP2, NOP53,
NOP56, NOTCH2NLA, NOVA1, NPC2, NPHP3-AS1, NR2C2AP, NR3C2, NSD2, NSL1, NSMAF, NSMCE2, NSUN5, NT5C, NT5C3B, NTHL1, NTRK1, NUB1, NUDC, NUDT17, NUDT5, NUDT6, NUDT9, NUP133, NUP205, NUP214,
NUP85, NUSAP1, NVL, NXF1, NXT1, OAS1, OAZ1, OBI1, ODC1, ODR4, OGFOD1, OIP5, OPHN1, OPN3, ORAI2, ORC1, ORC3, OS9, OSBP2, OSGEPL1, OSM, OTUD1, OTUD3, OTUD7B, OXLD1,
P3H4, P4HTM, PACS2, PAFAH1B3, PAM16, PAN2, PAN3-AS1, PAPOLG, PAPSS1, PAQR9, PARL, PARN, PARPBP, PARVA, PASK, PAXX, PBK, PBX2, PCBP1, PCCB, PCDH12, PCDH20, PCED1A, PCLAF, PCNT,
PCOLCE2, PCSK5, PCSK7, PDAP1, PDCD2L, PDCL3, PDE3B, PDE4A, PDGFRB, PDK1, PDLIM3, PDSS1, PDSS2, PDXDC1, PDXDC2P-NPIPB14P, PDZD11, PEA15, PEBP1, PEMT, PER2, PES1, PET100, PET117, PEX10, PEX11B,
PEX11G, PEX16, PEX2, PEX3, PEX7, PFDN1, PFKL, PGAM1, PGAM5, PGAP3, PGAP6, PGBD1, PGP, PHACTR4, PHETA1, PHF10, PHF19, PHF20, PHF20L1, PHF8, PHKA1, PHLDA2, PHYHIPL, PI4KA, PI4KB,
PICK1, PIDD1, PIGA, PIGG, PIGM, PIGQ, PIGU, PIH1D1, PIK3CG, PILRA, PILRB, PIN4, PIP4K2B, PIP4K2C, PIP4P2, PJA1, PKN1, PKNOX1, PLA1A, PLAAT4, PLBD2, PLCG1, PLCL1, PLCXD1, PLD3,
PLEK2, PLEKHA1, PLEKHA8, PLEKHG7, PLEKHM1P1, PLEKHM3, PLK4, PLPP5, PLTP, PML, PMS2P1, PMS2P4, PNPT1, PNRC2, POFUT3, POFUT4, POGLUT3, POLA1, POLA2, POLD1, POLK, POLL, POLM, POLR1D, POLR2C,
POLR2F, POLR2J3, POLR2L, POLR3D, POLR3F, POLR3G, POLR3K, POLRMT, POM121C, POMK, POMZP3, POP7, PORCN, PPARG, PPCS, PPFIA3, PPIA, PPIC, PPIL6, PPM1H, PPM1J, PPP1CB, PPP1R13B, PPP1R35, PPP1R3E,
PPP1R42, PPP1R7, PPP2R3B, PPP2R5B, PPP6R2, PQBP1, PRDM15, PRDX3, PRDX5, PREB, PRECSIT, PRF1, PRICKLE2, PRICKLE4, PRKAA1, PRKAG1, PRKAR1A, PRKCD, PRKCQ, PRKD1, PRMT2IP, PRMT9, PROSER1, PRPF18, PRPF38A,
PRPF40A, PRR5-ARHGAP8, PRRC2C, PRRG4, PRSS35, PRTFDC1, PRXL2A, PRXL2B, PSEN1, PSENEN, PSMA1, PSMA5, PSMC3IP, PSMC4, PSMD10, PSMD12, PSME3IP1, PSME4, PSMG3, PSRC1, PTDSS2, PTGER2, PTK2, PTPN18, PTPN22,
PTPN4, PTPN7, PTRH1, PTRHD1, PTTG1, PUS1, PUS10, PUS7, PVRIG, PWP1, PWP2, PWWP2B, PXN, PXYLP1, PYROXD2, QNG1, QPCT, QRSL1, QTGAL, QTRT1, R3HDM4, RAB11FIP2, RAB12, RAB23, RAB3A,
RAB3C, RAB3GAP2, RAB3IP, RAB4A, RAB4B, RAB4B-EGLN2, RABGEF1, RABIF, RABL3, RAD17, RAD9A, RALGAPA1, RALGDS, RAMAC, RAN, RANBP9, RAPGEF4, RARRES1, RARS2, RASA1, RASEF, RASSF2, RASSF6, RASSF7, RASSF8,
RAVER2, RBAK, RBAK-RBAKDN, RBBP5, RBFA, RBKS, RBL1, RBM10, RBM19, RBM24, RBM34, RBM38, RBM41, RBMX2, RBSN, RCBTB1, RCC1L, RCE1, RCOR1, RCOR3, RECQL5, RELB, RERG, RETREG1, REX1BD,
REXO2, REXO4, RFC3, RFC4, RFESD, RFT1, RFXANK, RGS5, RHBDD1, RHBG, RHNO1, RHOT2, RHPN1, RHPN1-AS1, RIBC1, RIC1, RIC8A, RINL, RIOK1, RIOX1, RIT1, RMND5A, RMND5B, RNF10, RNF123,
RNF135, RNF139, RNF180, RNF187, RNF214, RNF25, RNF26, RNF32, RNF32-DT, RNU11, ROBO2, ROCK2, ROGDI, ROM1, ROMO1, RPA2, RPAP1, RPIA, RPL12, RPL19, RPL23AP53, RPL31, RPL35, RPL39, RPL7A,
RPN2, RPP25L, RPP38-DT, RPRD1A, RPS2, RPS4Y1, RPS5, RPS6KB1, RPUSD1, RRAGA, RRAGD, RRM2B, RRP15, RSF1, RSL1D1, RSPH1, RSPH3, RSPRY1, RSRC1, RTL8A, RTL8C, RTN4, RTN4IP1, RUBCN, RUFY1,
RUNDC3B, RWDD4, S100A16, SAAL1, SACK1F, SACK1G, SALL1, SAMD10, SAMD4A, SAMD4B, SAMD5, SAMM50, SANBR, SAP130, SAP18, SAP30BP, SAR1A, SARDH, SAXO2, SBDS, SCAF11, SCAMP1, SCAP, SCRN3, SCYL2,
SDAD1, SDE2, SDHAF4, SDHAP1, SDHAP2, SDHD, SDR42E1, SEC14L5, SEC24C, SEC61A1, SEC61A2, SECISBP2, SEH1L, SELENOK, SELENOM, SELENON, SEMA4C, SEMA5A, SEMA6C, SEPHS2, SEPTIN11, SEPTIN7P2, SEPTIN7P9, SEPTIN8, SERAC1,
SERGEF, SERINC4, SERP1, SERPINA1, SERPINB8, SERPINH1, SETD6, SETDB1, SETMAR, SFR1, SFXN1, SGK1, SGK2, SGMS1, SGSH, SGTB, SH2B1, SH2D3A, SH3BGR, SH3BP5L, SH3PXD2A, SHARPIN, SHC2, SHFL, SHISA5,
SHLD1, SHOC2, SIK1, SIL1, SIRT2, SIX5, SKA3, SLAIN1, SLC10A3, SLC12A9, SLC15A3, SLC16A1, SLC16A2, SLC17A1, SLC18B1, SLC19A3, SLC20A2, SLC25A12, SLC25A14, SLC25A24, SLC25A27, SLC25A29, SLC25A36, SLC25A47, SLC25A5,
SLC25A6, SLC26A1, SLC26A11, SLC26A2, SLC26A6, SLC2A4, SLC30A4, SLC30A5, SLC30A7, SLC31A1, SLC33A2, SLC35A2, SLC35E2A, SLC35F2, SLC35G1, SLC37A2, SLC38A7, SLC38A9, SLC39A13, SLC39A9, SLC43A2, SLC4A1AP, SLC4A4, SLC51B, SLC52A2,
SLC66A1, SLC66A3, SLC6A9, SLC7A11, SLC7A9, SLC8A1, SLC8B1, SLC9A3-OT1, SLC9A6, SLC9A7, SLC9A8, SLC9B2, SLC9D1, SLEAR, SLF1, SLF2, SLFN12, SLFN12L, SLIRP-OT1, SLX4, SLX9, SMAD2, SMARCA1, SMARCC1, SMC1A,
SMC5, SMG1, SMIM13, SMIM20, SMIM29, SMIM8, SMNDC1, SMO, SMOX, SMPD2, SMUG1, SMYD2, SMYD5, SNAI3, SNAP29, SNAPC2, SNAPC4, SNED1, SNF8, SNHG1, SNORA17A, SNORA24, SNORA26, SNORA4, SNORA44,
SNORA61, SNORA63, SNORA67, SNORA71E, SNORA78, SNORA9, SNORD25, SNORD26, SNORD27, SNORD32A, SNORD45B, SNORD46, SNORD4A, SNORD55, SNORD58C, SNORD68, SNRNP25, SNRNP40, SNRPE, SNRPG, SNTA1, SNU13, SNUPN, SNX21, SNX29,
SNX33, SNX4, SOAT2, SOCS5, SON, SOX9, SPAG16, SPAG5, SPAG5-AS1, SPARCL1, SPAST, SPATA18, SPATA24, SPATA2L, SPATA33, SPATA4, SPATA7, SPICE1, SPIN4, SPIRE1, SPOUT1, SPP1, SPPL2A, SPPL2B, SPSB1,
SPTLC1, SPTLC3, SPTY2D1, SRGAP1, SRGAP3, SRI, SRP72, SRPK2, SSBP2, SSBP3, SSH3, SSNA1, SSR2, SSR4, SSU72, ST20-AS1, ST20-MTHFS, ST3GAL2, ST7-AS1, ST7-OT4, STAG3L4, STARD3, STAU2, STEAP2, STK11,
STK11IP, STK26, STK36, STOML2, STON1, STON1-GTF2A1L, STON2, STPG1, STRBP, STRIP2, STRN4, STX7, STX8, STXBP6, SUGT1, SUGT1P3, SULT1A2, SUMF2, SUPT20H, SUPT3H, SUPT7L, SUPV3L1, SURF1, SURF6, SUV39H1,
SVIL, SWI5, SYDE1, SYNE4, SYNGR2, SYNJ2BP, SYNJ2BP-COX16, SYNPO, SYPL2, SYTL1, SYVN1, SZT2, TADA2A, TADA3, TAF1, TAF1C, TAF7, TARS3, TASOR, TASP1, TBC1D1, TBC1D17, TBC1D2, TBC1D23, TBC1D25,
TBC1D32, TBC1D8B, TBC1D9B, TBCD, TBCE, TBL1XR1, TBL1Y, TBL2, TCEAL1, TCEAL3, TCEAL9, TCEANC, TCF3, TCN2, TEAD3, TEC, TECPR2, TELO2, TEPSIN, TESK1, TET1, TEX22, TEX261, TEX264, TFPT,
TGS1, THAP1, THAP7, THAP7-AS1, THEM4, THG1L, THNSL1, THOC7, THPO, THRAP3, THSD7A, TICRR, TIE1, TIGD5, TIGD6, TIGD7, TIMCC, TIMM10B, TIMM13, TIMM17B, TIMM23, TIMM29, TIMM44, TIMM8B, TIMP3,
TIPE1, TJP1, TJP2, TLCD3A, TLK2, TLR1, TLR6, TM7SF3, TM9SF4, TMCO4, TMED1, TMEM120B, TMEM126B, TMEM138, TMEM143, TMEM144, TMEM147, TMEM14B, TMEM154, TMEM156, TMEM161A, TMEM17, TMEM171, TMEM175, TMEM192,
TMEM248, TMEM250, TMEM255B, TMEM258, TMEM35B, TMEM42, TMEM44, TMEM67, TMEM68, TMEM70, TMEM79, TMEM80, TMEM82, TMEM86B, TMEM87B, TMPRSS2, TMTC3, TMUB2, TMX4, TNFRSF14, TNFSF12, TNFSF12-TNFSF13, TNFSF9, TNIK, TNK1,
TNK2, TOMM40, TOMM6, TOP2A, TOP6BL, TOR4A, TP53BP2, TP53TG1, TPD52L2, TPGS1, TPRG1L, TPX2, TRADD, TRAIP, TRAM1, TRAPPC11, TRAPPC13, TRAPPC5, TRAPPC8, TRIM23, TRIM41, TRIM44, TRIM6-TRIM34, TRIM68, TRIP12,
TRIP13, TRIR, TRMT2B, TRNAU1AP, TRNT1, TROAP, TRPC4AP, TRUB2, TSC22D1, TSC22D3, TSNARE1, TSNAX, TSNAX-DISC1, TSPAN17, TSPAN19, TSPAN4, TSPYL2, TSR2, TSR3, TTC13, TTC16, TTC21A, TTC21B, TTC28, TTF2,
TTI2, TTLL1, TTLL11, TTLL12, TTLL3, TTLL4, TTLL9, TUBA1A, TUBA1B, TUBA8, TUBB4B, TUBD1, TUBG2, TUBGCP4, TUFT1, TVP23B, TWF1, TWSG1, TXLNA, TXLNB, TXLNG, TXNDC12, TXNDC16, TXNRD1, TYK2,
TYW1B, TYW2, TYW3, TYW5, U2AF1L4, UBA52, UBA6, UBE2D1, UBE2D4, UBE2M, UBE2Q2P1, UBE2S, UBE2V2, UBE3C, UBL5, UBN1, UBR5, UBXN11, UBXN2A, UBXN6, UBXN7, UBXN8, UCKL1, UEVLD, UGGT1,
UGGT2, ULBP3, ULK4, UNC13D, UPF3A, UPRT, UQCC1, UQCC2, UQCC5, UQCC6, UQCR10, UQCR11, UQCRC2, URB1, URB1-DT, URGCP, UROD, USE1, USP18, USP2, USP28, USP34, USP35, USP43, USP45,
USP54, USP8, UTP14A, UTP4, UTP6, UVRAG, UVSSA, UXS1, UXT, VAC14, VAMP4, VAMP5, VAT1, VAV2, VCPIP1, VDR, VEGFB, VEGFC, VEZT, VIPAS39, VIRMA, VKORC1, VKORC1L1, VMA21, VMA22,
VPS13D, VPS16, VPS18, VPS26A, VPS33B, VPS35, VPS37C, VPS50, VPS53, VPS72, VPS8, VRK3, VSIG10, VWA5A, WASH2P, WASHC5, WDFY3, WDFY3-AS2, WDR12, WDR18, WDR3, WDR35, WDR4, WDR45B, WDR53,
WDR54, WDR55, WDR6, WDR7, WDR73, WFDC3, WHAMMP3, WIPF2, WNK3, WNT2B, WNT5A, WRAP53, WRAP73, WRNIP1, WWC1, WWOX, WWP1, XAB2, XKR8, XPO4, XRCC2, XRN2, XXYLT1, YAE1, YDJC,
YIF1A, YIPF2, YIPF4, YIPF6, YJU2, YLPM1, YOD1, YTHDF1, YY1, ZBED11, ZBED3, ZBED5, ZBED8, ZBTB20, ZBTB26, ZBTB3, ZBTB45, ZBTB7B, ZC2HC1A, ZC3H11A, ZC3H18, ZC3H7A, ZC3HC1, ZC4H2, ZCCHC17,
ZCCHC4, ZCCHC9, ZDHHC12, ZDHHC14, ZDHHC16, ZDHHC24, ZDHHC4, ZDHHC5, ZFAND4, ZFP2, ZFP3, ZFP30, ZFP41, ZFP69B, ZFP90, ZFYVE1, ZFYVE26, ZFYVE9, ZKSCAN2, ZMYM1, ZMYM5, ZMYND12, ZMYND19, ZNF107, ZNF112,
ZNF134, ZNF138, ZNF14, ZNF141, ZNF142, ZNF148, ZNF155, ZNF160, ZNF165, ZNF17, ZNF174, ZNF18, ZNF180, ZNF181, ZNF182, ZNF2, ZNF20, ZNF202, ZNF211, ZNF214, ZNF221, ZNF222, ZNF223, ZNF226, ZNF23,
ZNF230, ZNF234, ZNF235, ZNF248, ZNF25, ZNF250, ZNF251, ZNF26, ZNF260, ZNF263, ZNF266, ZNF271P, ZNF273, ZNF274, ZNF275, ZNF280D, ZNF283, ZNF284, ZNF286A, ZNF30, ZNF300P1, ZNF304, ZNF318, ZNF32, ZNF324,
ZNF333, ZNF334, ZNF337, ZNF33A, ZNF343, ZNF345, ZNF35, ZNF350, ZNF354C, ZNF382, ZNF391, ZNF396, ZNF398, ZNF408, ZNF410, ZNF414, ZNF415, ZNF416, ZNF417, ZNF420, ZNF425, ZNF426, ZNF428, ZNF43, ZNF430,
ZNF431, ZNF432, ZNF433, ZNF436-AS1, ZNF442, ZNF443, ZNF444, ZNF445, ZNF446, ZNF45, ZNF460, ZNF461, ZNF467, ZNF470, ZNF480, ZNF483, ZNF485, ZNF486, ZNF488, ZNF491, ZNF497, ZNF501, ZNF503-AS1, ZNF506, ZNF510,
ZNF524, ZNF525, ZNF527, ZNF528, ZNF529, ZNF543, ZNF546, ZNF551, ZNF555, ZNF559, ZNF559-ZNF177, ZNF561, ZNF562, ZNF565, ZNF566, ZNF568, ZNF571, ZNF573, ZNF574, ZNF576, ZNF577, ZNF584, ZNF585A, ZNF585B, ZNF587,
ZNF589, ZNF593, ZNF594, ZNF596, ZNF599, ZNF600, ZNF605, ZNF606, ZNF608, ZNF611, ZNF613, ZNF614, ZNF616, ZNF620, ZNF621, ZNF623, ZNF624, ZNF626, ZNF629, ZNF630, ZNF639, ZNF644, ZNF653, ZNF662, ZNF668,
ZNF669, ZNF670, ZNF670-ZNF695, ZNF671, ZNF672, ZNF675, ZNF681, ZNF689, ZNF69, ZNF697, ZNF7, ZNF70, ZNF700, ZNF701, ZNF707, ZNF709, ZNF717, ZNF721, ZNF737, ZNF749, ZNF75A, ZNF761, ZNF763, ZNF765, ZNF767P,
ZNF772, ZNF774, ZNF776, ZNF780A, ZNF780B, ZNF781, ZNF784, ZNF785, ZNF786, ZNF789, ZNF790, ZNF793, ZNF8, ZNF804A, ZNF808, ZNF814, ZNF815P, ZNF816, ZNF816-ZNF321P, ZNF829, ZNF836, ZNF84, ZNF843, ZNF844, ZNF845,
ZNF846, ZNF850, ZNF862, ZNF875, ZNF878, ZNF879, ZNF880, ZNF92, ZNF93, ZNHIT6, ZSCAN12, ZSCAN20, ZSCAN25, ZSCAN30, ZSCAN32, ZSCAN9, ZSWIM3, ZSWIM6, ZW10, ZWINT, ZYG11A, ZZEF1

Gene set: H3K9ac_Adult Liver
